hereditary spherocytosis type 5
Xenopus laevis, Alliance of Genome Resources disease annotations

A hereditary spherocytosis that has material basis in a mutation of the EPB42 gene on chromosome 15q15.2.

Identifier: DOID:0110920
Synonyms: EPB42-RELATED CONDITION; hereditary spherocytosis 5; HS5; SPH5; spherocytosis type 5
Parent terms: is a autosomal recessive disease; is a hereditary spherocytosis
Evidence codes: IEA electronic annotation

Associated genes (2):
- epb42.L (Erythrocyte Membrane Protein Band 4.2 L homeolog): implicated via orthology, IEA based on EPB42 (Hsa)
- epb42.S (Erythrocyte Membrane Protein Band 4.2 S homeolog): implicated via orthology, IEA based on EPB42 (Hsa)
